# r6 part of trigeminal transition zone

Organism: Mus musculus (genes given as human orthologs)
Source: Harmonizome dataset Allen Brain Atlas Adult Mouse Brain Tissue Gene Expression Profiles
Set type: tissue
Association: gene-tissue associations by differential expression of gene across tissues
Measurement: gene expression by in situ hybridization

High expression (772):
PUS7L, PPL, POLRMT, TMEM86B, TTI2, CEP290, G6PC2, SEC14L4, ATP6V1B1, TMEM102, DMRT3, TEKT5, STAR, SAXO6, SIGMAR1, MFSD8, EPC2, POLH, RTP1, SLC37A4, MAGEA11, THNSL1, PACRG, NOP14, ZMYM1,
LSG1, SI, C5orf47, SYT3, TLX1, KLF8, KIF3B, GLIS2, MUC5B, HSPB2, DOK3, GSC, N4BP2, FERMT3, KRT13, CPVL, PFN3, DIS3, SOWAHD, OR11A1, MAIP1, NARS1, ZNF511, POMT1, RARRES1,
PLD1, FSAF1, CHAT, FAM120B, UTP6, PHOSPHO1, PEX14, EEFSEC, BRICD5, TSKS, CIT, CLMB, NFKBIZ, CCDC198, MRPL16, ECI2, SKA2, HTRA4, UBE2C, GLRX, PRCP, BUD23, PPIG, MRM1, SLC9A7,
TREX2, DPP9, SLC60A2, C6orf47, CD55, MAP3K9, KCTD15, TMEM238, SAR1B, DCP2, PER3, MTPAP, ABCC10, BPIFC, PDGFD, SLC39A11, EIF1AD, PPP2R2B, ABCA6, LOC101928761, LGALS8, CCDC68, RRN3, KLHL40, TRADD,
ABCA5, C3orf62, HSPB8, ARHGEF18, HDX, NCK1, SNIP1, DUSP22, FBLN7, KLHL30, DPP8, HARS1, MTAP, NUP54, MEI1, OARD1, GBF1, AP4E1, FCHSD2, FCHSD1, KCNQ4, SMS, NUPR2, SMIM1, SCAPER,
TAS1R3, TBC1D2, SECISBP2, BCL7B, LMNTD2, MBD1, RABGEF1, TTC33, KIF5B, TIMM21, POC5, CCDC102A, HSDL1, PIGO, CIDEC, OGFOD2, CRYGB, F13B, XDH, LRRC61, SMC6, RPP14, ESRP2, BEST2, ARB2A,
MAPKAPK5, MPND, RBAK, ZNF329, POLR2B, TNNI1, TMEM207, CTSE, SALL2, POPDC3, LIN28A, ERBB3, TFEB, PMS2, ZFP37, OSBPL6, NAXE, POLM, ST6GALNAC1, LRRC75B, ALDH1A2, C9orf50, TFE3, CLDN14, DPAGT1,
LOC100129361, C2CD2, PCSK7, MSH4, MRPL46, NXPE3, IGDCC3, DMAP1, CCT8L2, LCK, IL7, AP4B1, FSCN3, RARS1, SKP1, NDUFA12, KPNA1, RCSD1, MTA2, EYA4, NAA10, KHK, CCDC9B, ITGB3BP, CSNK2B,
ANGEL1, DGAT1, SIMC1, TM2D1, ACSL6, DOK4, ANKRD16, HSCB, TGM1, ZC3HC1, GLYAT, ASXL2, NUDT21, CFL2, SERPINE1, HOXC10, HMGXB4, GALK2, AGPS, C2CD3, NSUN2, EP400, EDEM3, NME1, MOGS,
USP25, DDX51, ARHGEF6, FITM2, CALCB, TPP2, PLAU, PPFIA1, DDHD2, CDK10, PAIP2B, TPD52L3, HIKESHI, BBS7, RECQL, SAP30L, WWP1, ZNF764, OR7C2, GYG1, RNASEH2C, ZGRF1, NSRP1, NUTF2, WDR59,
ULK1, VPS41, MIS18BP1, CPA2, EAF1, ZDHHC1, ZC3HAV1, FGD1, CST9L, TERB2, SNRNP25, CENPU, M6PR, CASP9, LMAN2, MTRES1, CYP27B1, MIEN1, WDR7, NECTIN4, UBE4A, FAM171A2, GARIN2, WNK1, ADCY7,
HAPSTR1, TMEM14C, TEX26, SMG9, AREG, GPC2, PSMG1, HAUS3, TMEM216, CYP4F2, TRMT10A, AGTPBP1, ZKSCAN1, KRT25, MAT1A, LSM4, SPDYA, TBC1D23, JAK1, ADAM23, ZNF32, DEPP1, CHPF2, JAZF1, LIFR,
ITGA3, CAMKMT, TRAF1, BTF3L4, IREB2, ZNF646, REEP4, EML4, RRP36, NOL9, MRTO4, TASL, CACNG2, ADAD2, CYREN, ANO10, UCKL1, KCNJ10, NR1I3, ORC5, RFTN2, LGALS1, CDX4, ADCY4, RXRB,
SLC7A14, CACYBP, RNF223, FAM199X, HSPB1, HACD4, SPARCL1, GBX2, MED20, CALHM4, CRIPT, ZFAND5, ITGB1, SCAMP1, EPRS1, WTAP, SACK1E, ANKRD9, MATCAP2, ACTR1A, PSTPIP2, HGSNAT, IKBKG, TLR7, MRPL20,
COMMD9, INTS6L, MRPL45, EVI2A, ETF1, CELSR2, STRIP1, ELMOD2, KCNJ14, VTA1, CSNK1G2, SLC26A9, DSCC1, LYSMD2, UBE2V1, CCR7, NAP1L2, C1orf159, TXNL4A, RSAD1, TUFM, PSMD7, SEMA6B, GDPGP1, POLR3D,
TMEM245, NCOA7, GEM, SHISA4, BCAT1, QDPR, HFE, THEM6, GP6, MRPL12, CDK2AP1, MEF2B, SMIM19, ARMCX1, ZC2HC1A, CAPN1, CAPN2, BSCL2, BRIX1, DRC3, USP48, HEBP1, METTL14, HERC2, ABCF1,
PFDN2, LCOR, COX11, HTRA3, PAQR9, SPICE1, GEMIN8, KLK8, ELP5, OLFML2B, VPS53, TMEM147, KLHL6, RHOF, RNF208, BTBD2, PRCC, TMEM213, BCO1, PWWP3B, SF3B4, RGS19, CD151, GML, FLYWCH1,
WRN, USP33, SLC6A4, C1orf216, P2RY2, LTB, QTRT2, ITPR3, PELI3, GNAT1, SERTAD1, APOA4, CRYGN, NUAK1, ARL6IP6, ARL16, PFN2, GUK1, GPSM1, MSANTD1, ATP1B3, BFAR, NIT1, EIF4E, SCRN2,
TMEM242, FSTL3, BEND6, TMEM25, PAQR4, GNE, ZBTB48, MAP7D2, SLC38A9, AHNAK2, TIGD3, MAGEB1, TPRA1, SERPINA3, TRIM56, SLC9A8, TSC22D2, SCAMP2, GYS1, ZCWPW2, MRPS12, ACAD11, EXOSC3, KLHL12, GSR,
CDKN2AIP, SLC25A34, DFFA, SARM1, RNMT, CHRNA1, MPHOSPH8, MUC6, CDKN2D, ERCC3, MRPL39, INTS2, CCDC70, MYBL2, TRPM2, TMEM169, PROP1, AOC2, ANAPC1, KLC2, DIS3L, GHITM, BCL2L12, MED4, WDTC1,
GET3, CD70, GPR34, MRPS2, TREH, RNF181, PROSER1, SMYD4, APOBR, ITGAX, PRPF8, UPK3BL1, CPN2, OGG1, CASP14, SPIRE2, PHOX2B, MTA3, GBGT1, H2AZ1, CAPZB, PMP22, STAM, URGCP, RTN2,
DQX1, PAN2, SDF2, HSPB6, VWA5A, PEX6, GLUD1, TNK2, GOLT1A, ADAT2, MYL6B, E2F6, RNASEH2A, MPHOSPH9, GEMIN7, PEX10, TCIM, TCF7L1, C9orf72, ITFG1, PHLDA2, SLC27A4, MRPS35, FLNC, NINJ1,
STIP1, CEP295, MANBAL, CD4, TBCB, COPB2, MTM1, KRT26, CEACAM19, ITPKC, DIXDC1, NUDT7, PFDN1, LOC390937, CENPL, PLBD2, NEK4, PCBP3, SVIP, NOL12, ZFYVE9, DAP, LRRC43, UIMC1, RSL1D1,
SCRG1, ERBB2, PTGDR2, SNRPD1, TTK, TSEN15, AP1M1, S100A3, PRDX1, UAP1, CFAP107, PICALM, BCL2, SFTPC, PDRG1, NGDN, CD302, KCTD10, FANCE, GPR157, LRRC26, RBM41, RASGRP4, TARS2, IRF2BP1,
SIAH2, DCAF10, PWWP2B, ECSIT, WDR81, DNAJC15, CHRM2, ATP23, POGLUT1, ATP1B1, THOP1, PAX8, TRIM16, CNTNAP1, RBCK1, ZNF2, TASP1, ALDH9A1, DAZAP2, MORN2, BNIP3, KNOP1, NAPSA, BCKDK, CLCN7,
PEPD, FAM111A, GPR183, PGAP4, S1PR2, UFD1, TOMM20, DNAJA1, POLI, SLURP1, CYTH1, CC2D1B, FSTL1, MPPE1, PHYHIPL, PPP2R2A, F11, ARID1A, ACO2, A4GALT, CISD2, RPL35A, OCSTAMP, TMEM260, LIPI,
EIF3B, RFK, EPC1, HPD, RGP1, MRPS22, MAPK6, SLC9A1, GTF2F2, MUTYH, B3GALT5, TRAPPC12, SLC19A1, SLC35G1, PRELID3B, PSIP1, ITGA8, PAPPA, SLAIN1, EIF3D, INO80D, CDX2, GDI2, TWSG1, DIPK1B,
ARL4C, ASXL1, CYB5R1, CCR3, ABCA3, SCYL1, MCEE, FBN2, EIF3A, TRAPPC2L, ENTPD7, JAKMIP2, IMPA1, NAP1L4, TAF6L, LHX4, CDC34, CPEB1, TRAPPC2, PPM1A, MFSD6, GANC, SYNC, SAT1, TMEM126B,
BLVRA, NR1H2, AOAH, ATP5IF1, KIF6, WARS2, IL33R, UBE2F, GPR39, AQP9, GARS1, MRPS18B, EIF2A, FDXACB1, PTCD2, HIP1, ITGA2, SMCR8, NTN3, STX8, ADAM33, ODAD3, MAP3K6, RNF157, VAMP8,
ENDOU, DHRS13, KDM3B, OAZ2, EXTL2, USP13, PCDHGB5, TRAF3IP3, TPX2, ABCB9, CATSPER2, STPG3, PMEL, GFRA1, NDUFB4, ABCA7, PARG, CPNE3, SENP5, GOLGA4, SPATA13, ARMC6, COPA, CLCN6, FBXO5,
PAFAH1B1, FDXR, CLU, PLCD4, ITGB1BP2, TSLIG3C, CAMK2G, UBTD1, USP14, PLD2, FGL2, MICU3, KARS1, GJB5, NSMAF, CPLX3, SERPINA6, PRSS12, STOML2, YAE1, DNAI7, SAMD3

Low expression (658):
C11orf91, GTF3A, CYP7B1, CIMIP2B, DAPP1, BPIFB2, GSTM1, UGT2A2, PPRC1, CYP17A1, LURAP1, CIMIP6, CPNE5, CNTNAP3, PROX1, SERPINA7, DMBT1, UTP18, LRRC3B, HYAL4, VSTM4, PCCA, LGR6, SELENOV, TNFSF4,
NOS3, TPD52, C10orf71, CDC42EP4, ALOX12, TOLLIP, MAST3, GPRC6A, SESTD1, TRPC3, PCDHGA6, ERG, RFX2, ZFP36, ACKR2, ID2, HOXB1, OXGR1, LCN10, KLF6, FAM81B, ADAM10, LRRC38, PCDHGA7, RGS8,
BEX4, LRRC8D, MRPL1, PHYH, HOXA9, IGSF1, OR56A4, WFDC1, APOL6, IFNE, FADS2, TNC, KPRP, FERRY3, ADAMDEC1, CLDN18, C2CD4A, TFAP2D, GPR4, DCDC1, DBT, AGR3, EHD2, BTG1, RSPH3,
NFYA, ANKS3, PRF1, FEM1B, AGMO, GATA3, PHF2, FXYD1, CBY1, IGFBP1, CWC22, GADD45G, SEMA3G, ACOX1, CXorf66, PRG2, PTPN4, HDDC3, TNFAIP2, CASP7, MYO1B, LY6G6C, TMEM64, MDM4, H2BW2,
GJA5, ZFYVE21, MOV10L1, AKAP3, COL9A3, ASB11, MPPED2, MAJIN, ZNF790, C8orf76, SLC35F1, MYOD1, ARL6IP5, TBC1D21, CATSPERG, BBS1, MYOM3, GARIN1B, ZNF717, STK38, CDK5RAP3, HPDL, OSGEP, DNAI3, FANCD2OS,
EBI3, CASZ1, ALPK3, ZNF428, SUCLG2, SOX4, PRRC1, NPAS2, CAMKK2, DLGAP3, SLC25A44, COL8A1, RXRG, ARL4A, YPEL1, SNAP29, SSR4, TMA7, HIPK2, TOE1, NR2C2, DXO, WIZ, TNFSF8, CASP2,
LZIC, TMEM179B, FER1L5, GSX1, AQR, TAAR9, SLC2A13, RCVRN, KCNG3, CDH11, GBP5, MZF1, TMEM95, GTF2A1, PEA15, SLCO2A1, ZFP28, OPN3, CHERP, ADAMTS9, WASF1, P2RY13, VPS33A, GRB7, CES4A,
GLCE, SPEF1, GDF2, TGFB1, C12orf57, MPZL3, FBXW4, SLC30A1, SAP130, C7, RAMP2, RREB1, C9orf43, ATG9B, GAS2L1, RIN1, ADARB2, KAT8, FCGR2B, PPP1R10, RTCB, FOS, NPFF, FAM76A, BCL9,
OR52I2, KHSRP, USF3, SLC35F4, TRPC7, MMP16, BTNL2, MAPK4, HIPK1, CBLL1, DNAL4, KCNE3, PPP1R3B, IL10RB, HOXA7, FAM117B, LYG2, PTPRU, NHLH2, PHC1, RGL3, ARFGAP2, CACNB3, SYCE2, CCNY,
ZW10, TENT2, SLC12A7, SYNPO, TLCD2, TGS1, HRH3, DRC10, PRDM10, ZNF565, SPNS3, TRIOBP, GRIK5, FOSB, NDUFA7, RNF186, OPN1LW, FOXP4, TMEM151A, DPY19L3, MAGEB18, FKRP, PPIC, ENOPH1, ADAMTS8,
FAM217A, SPINK8, PSMB10, AUTS2, UBE2Z, IQGAP2, OSBPL3, DNAH2, SLCO6A1, FANCL, FMNL3, MIB2, EDN1, RAI14, PRSS33, DUSP2, STYXL2, PSAPL1, XYLT2, ZMYM3, DPEP2, IL6, TAF6, NLRC5, TAAR6,
SAMD12, SIM1, OCIAD2, C16orf96, CRTC3, RAB1A, NEURL2, TEX38, NEDD8, SH3BGRL3, SYBU, PEX26, CLPX, KRABD3, PRR14, CFAP95, ZNF641, MYRIP, GABRD, MANSC1, MCM3, FBXL16, HK3, CYC1, CA12,
SLC1A3, SDR16C5, SMTNL2, CNOT3, ZNF3, HNF4G, PTPRN2, SOX12, PTK2B, SNX33, COMMD3-BMI1, GUCY1B1, SLC9A5, CYB5R4, OTOG, ERCC1, COL25A1, SLC1A7, IYD, BCAR3, EBNA1BP2, STARD7, EBF2, RD3, CCL5,
CCDC134, CADM2, EPOR, ELF1, ZER1, IRX1, TAF1, CCDC17, C20orf141, CSRNP3, DMAC1, SLC25A23, ABHD14A, RTL6, ID3, SLC1A5, YEATS4, IFT56, ANKRD44, CSNK2A2, ARHGAP33, CGREF1, XPO1, CDC6, CCNK,
KCTD19, FZD4, TBXT, BSX, ZFPM2, CUEDC1, KDM3A, KRI1, RETREG2, DMRTA1, NELL2, CTSA, CXADR, RELL1, LHFPL1, SLC25A35, PIM1, THBD, LINGO2, DKK2, KDM6A, CILK1, PPFIA3, SCN7A, CLNK,
LYPD3, ZNF292, NUP153, SYT9, CYS1, PUDP, NSMCE4A, SSH2, RBFOX2, PCDHA2, FOXF2, XCL1, PLEKHM1, NACC1, RGMA, IFITM3, MORN1, LOC102288414, GOT1L1, RMDN1, LRRC15, GPR132, NUDT16L1, DRC1, SLC66A2,
ZBTB33, FRMPD2, RBM12B, VLDLR, CRIP1, AEBP1, CCN1, AGR2, EFCAB11, SLC25A38, ESYT2, CRIM1, ZEB2, NADK, EDC4, NBEA, SURF6, C1orf146, PNLIPRP2, CRYM, FLRT1, SEMA6C, LUC7L2, SH3KBP1, GDF1,
LSR, FAM229B, ULBP1, PHF13, DEUP1, PIP5K1A, NRARP, HOXA6, TMEM236, CLCN1, TMEM200A, HM13, BTG4, SAP30BP, IL4, FHIP1B, PSME3IP1, IGF2R, RAB11FIP3, TNR, SOX8, CD37, TBC1D1, KCTD12, C1orf185,
HAO2, USP46, MIDN, SETBP1, SPINT1, INTS14, ATF5, KLHL22, RNF10, MALT1, ZC3H7B, GPR20, THOC2, STX5, SAYSD1, KLRB1, SMARCD1, SMAGP, SH3RF3, SLC39A1, RHBDL1, FBXL7, VWA3A, RPL30, HOXD12,
LYRM4, SLC30A3, RNF215, SPEN, OR14J1, NPRL3, SRSF3, C1QTNF4, MAN1A2, SDK2, FCGBP, PKN2, IL22RA1, ADGRL3, PRR15, DNAJC4, TOB1, TXNDC2, BTBD7, GRIA1, SFXN4, SULF2, LAMP3, MIER2, AATF,
DCC, GLDC, CLRN1, LDB1, PGCKA1, MON1B, ADAM30, LCN6, AMT, PRKCG, BCL3, CLK4, SGSM2, SLX9, EXOC3L2, TMEM89, DCTN4, ABCB4, LYSET, XRRA1, NGRN, PPP1R16A, PPP1R15B, ALG10, ENC1,
DES, PKD1L2, PGRMC2, WLS, ALDH1A1, SHC2, CLP1, TMEM209, PCDHGC4, GPC4, EFHB, ZDHHC12, CAMK2B, MTCH1, GNPNAT1, CFAP141, TFAP2C, CRISP1, MFSD11, RPP25L, TXLNB, TTYH3, PDX1, GPR12, ZBTB17,
SPG21, OCLN, PAMR1, ALOXE3, SEC61B, PEX11A, ADAM17, NUMBL, MAOB, PMM2, DCAF7, RNF24, C6orf141, CPA3, COL9A2, C6orf15, CCDC138, NNAT, SCYL3, COL4A1, EMD, TSPAN15, HINT2, NFKBIL1, SFXN3,
PRSS57, ACVR2A, MTTP, MCFD2, CLMN, CFAP44, DENND6A, FUCA1, CDH9, LTBR, KYNU, E2F7, TCFL5, ANKRD28, GSTO2, CPSF6, GALNT16, NAGS, TDP1, LAMA4, LRP4, SERPINB13, C10orf53, NHERF4, OR11H6,
AKT2, PPP1R11, CARD6, WDR36, XIRP1, CCBE1, SH2D4B, ALKBH2, CCDC178, STX11, RRAS2, CYBA, CCL11, TMEM72, SIL1, UTP15, CFLAR, MIXL1, MTA1, TDRD5, CALHM2, RBM7, RSBN1, IGSF8, OR51I2,
NR2C1, RIPOR2, RFLNB, DNAJC5G, MED13, ZMYND8, PTP4A3, PTPRK, RNF144A, ESF1, LDHA, PRLHR, EP300, GMEB1, CCNYL1, CACFD1, TMEM38A, TET2, C1QC, KLK7, WBP1, GORASP1, GALNT15, SLC25A42, SNTA1,
FAM167A, CXCL14, CYSLTR2, EBPL, RBM15, AGBL2, LRRC10, ELP2
